NIMODIPINE
Homo sapiens, Harmonizome dataset DGIdb Drug Targets 2026

A dihydropyridine that is 1,4-dihydropyridine which is substituted by methyl groups at positions 2 and 6, a (2-methoxyethoxy)carbonyl group at position 3, a m-nitrophenyl group at position 4, and an isopropoxycarbonyl group at position 5. An L-type calcium channel blocker, it acts particularly on cerebral circulation, and is used both orally and intravenously for the prevention and treatment of subarachnoid hemorrhage from ruptured intracranial aneurysm. (Chemical Entities of Biological Interest Ontology, CHEBI_7575)

Link: https://dgidb.org/results?searchType=drug&searchTerms=NIMODIPINE
Set type: drug
Association: protein-drug associations by data aggregation and curation
Measurement: association by data aggregation

Genes (19):
- CACNG1 (calcium voltage-gated channel auxiliary subunit gamma 1)
- FOS (Fos proto-oncogene, AP-1 transcription factor subunit)
- NTF3 (neurotrophin 3)
- P2RX4 (purinergic receptor P2X 4)
- SLC25A20 (solute carrier family 25 member 20)
- SERPINE1 (serpin family E member 1)
- NOS2 (nitric oxide synthase 2)
- CACNA1B (calcium voltage-gated channel subunit alpha1 B)
- GFAP (glial fibrillary acidic protein)
- CYP3A5 (cytochrome P450 family 3 subfamily A member 5)
- NR3C2 (nuclear receptor subfamily 3 group C member 2)
- CACNA1F (calcium voltage-gated channel subunit alpha1 F)
- CACNA1S (calcium voltage-gated channel subunit alpha1 S)
- NR1H4 (nuclear receptor subfamily 1 group H member 4)
- CACNA1D (calcium voltage-gated channel subunit alpha1 D)
- CFTR (CF transmembrane conductance regulator)
- CACNA1C (calcium voltage-gated channel subunit alpha1 C)
- ABCB1 (ATP binding cassette subfamily B member 1)
- ATAD5 (ATPase family AAA domain containing 5)
